Rhizorhabdus wittichii DC-6: curated Gene Ontology annotations
Source: UniProt-GOA
Evidence codes: IDA direct assay; ISS sequence or structural similarity

ferredoxin-NAD+ reductase activity (molecular function, GO:0008860)
- cndC1 (Chloroacetanilide N-alkylformylase, ferredoxin reductase component): enables, IDA PMID:24928877

flavin adenine dinucleotide binding (molecular function, GO:0050660)
- cndC1: enables, ISS
